Organism: Homo sapiens
Source: Enrichr library BioPlex 2017
Set type: proteins that physically interact with the named protein or belong to its complex
Resource: http://bioplex.hms.harvard.edu/

Genes (35):
CD4 CPLX1 DUSP22 EIF2B2 ENPP6 GPR183 IPPK JPH4 KIFAP3 LRRIQ1 MANSC1 MED21 MICA PACC1 PMS1 RINT1 RNF11 SCARB2 SLCO1B1 SNRNP27 STX11 STX12 STX19 STX3 STX6
STX7 SYPL1 SYPL2 TNFRSF10B TPCN2 USP47 VAC14 VTI1B WDFY1 WDFY2

Gene list: VAMP3
